Organism: Danio rerio
Source: ZFIN single-gene phenotypes, by affected structure or process
Aspect: zebrafish anatomy

Genes whose perturbation gives this phenotype (1):
- eya1 (EYA transcriptional coactivator and phosphatase 1): (structure) eya1<t22744/t22744> ZDB-PUB-060210-12; (structure) eya1<tm90b/tm90b> ZDB-PUB-060210-12

Further genes annotated to more specific terms (69):
abcc8, acvr1l, adamts9, alms1, ankrd55, arxa, ascl1b, bbs1, bbs4, bhmt, c2cd4a, cacna1c, camk1da, cdkal1, cdx4, chrd, crb2b, ctrb.1, dachb, fhl1b, fitm2, gcgra, gcgrb, gck, gckr,
gli1, gli2a, gli2b, glis3, greb1, hhex, hnf1a, hnf1ba, hnf4a, ide, ildr2b, ins, kcnj11, klhl42, lama1, lsr, ltv1, mnx1, myt1b, nkx6-1, nog2, notch2, nr4a1, pax4, pax6b,
pdx1, pepd, pparg, prop1, prss59.1, septin15, six1b, slc30a8, socs4, sox4b, srebf1, tcf7l2, thada, tm4sf4, wfs1b, wnt2, zfand3, zgc:153115, zranb3

Phenotype: peptide hormone secreting cell
Identifier: ZFA:0009100
Synonyms: peptide hormone secreting cells
Parent terms: is a endocrine cell
Child terms with annotated genes: ghrelin secreting cell (3); insulin secreting cell (56); glucagon secreting cell (12); somatostatin secreting cell (7); somatotropin secreting cell (6); follicle stimulating hormone secreting cell (1); prolactin secreting cell (6); melanocyte stimulating hormone secreting cell (2); adrenocorticotropic hormone secreting cell (5); thyroid stimulating hormone secreting cell (3)
